GO term: dopaminergic neuron differentiation
Species: Danio rerio
Database: Gene Ontology annotations
Description: The process in which a neuroblast acquires the specialized structural and functional features of a dopaminergic neuron, a neuron that secretes dopamine.
Identifier: GO:0071542
Parent terms: is a neuron differentiation
Aspect: biological process
Evidence codes: IEA electronic annotation; IGI genetic interaction; IMP mutant phenotype

Genes annotated directly (8):
- anos1a (anosmin 1a): acts upstream of or within, IMP PMID:19464344
- arnt2 (aryl hydrocarbon receptor nuclear translocator 2): acts upstream of or within, IMP PMID:19234064
- bdnf (brain derived neurotrophic factor): acts upstream of or within, IMP PMID:24291744
- lmx1al (LIM homeobox transcription factor 1, alpha-like): involved in, IEA
- park7 (parkinson protein 7): acts upstream of or within, IMP PMID:32859696
- per1b (period circadian clock 1b): acts upstream of or within, IMP PMID:25673850
- sim1a (SIM bHLH transcription factor 1a): acts upstream of or within, IMP PMID:19234064; IGI with ZFIN:ZDB-MRPHLNO-050204-2 PMID:19253397; IMP PMID:19253397
- sncgb (synuclein, gamma b (breast cancer-specific protein 1)): acts upstream of or within, IGI with ZFIN:ZDB-MRPHLNO-120216-10, ZFIN:ZDB-MRPHLNO-120216-7, ZFIN:ZDB-MRPHLNO-120216-8, ZFIN:ZDB-MRPHLNO-120216-9 PMID:22128150
